Abnormal Heart Left Ventricle Morphology MP:0003921
Mus musculus, Enrichr library MGI Mammalian Phenotype Level 4 2024

Set type: genes associated with a phenotype
Resource: http://www.informatics.jax.org/

Genes (86):
- F2r (coagulation factor II thrombin receptor)
- Aak1 (AP2 associated kinase 1)
- Adipor1 (adiponectin receptor 1)
- Slc39a8 (solute carrier family 39 (metal ion transporter), member 8)
- Ngf (nerve growth factor)
- mt-Co1 (cytochrome c oxidase I, mitochondrial)
- Hexim1 (hexamethylene bis-acetamide inducible 1)
- Pla2g4a (phospholipase A2, group IVA (cytosolic, calcium-dependent))
- Adra1b (adrenergic receptor, alpha 1b)
- Ctnna3 (catenin alpha 3)
- Shc1 (src homology 2 domain-containing transforming protein C1)
- Ppp3cb (protein phosphatase 3, catalytic subunit, beta isoform)
- Ryr2 (ryanodine receptor 2, cardiac)
- Sos1 (SOS Ras/Rac guanine nucleotide exchange factor 1)
- Egfr (epidermal growth factor receptor)
- Daam1 (dishevelled associated activator of morphogenesis 1)
- Ccr2 (C-C motif chemokine receptor 2)
- Dnase1l2 (deoxyribonuclease 1-like 2)
- Foxh1 (forkhead box H1)
- Prdm8 (PR domain containing 8)
- Phf8 (PHD finger protein 8)
- Fgf16 (fibroblast growth factor 16)
- CCL13
- Slc39a4 (solute carrier family 39 (zinc transporter), member 4)
- Lmna (lamin A)
- Sod2 (superoxide dismutase 2, mitochondrial)
- Kcnj8 (potassium inwardly-rectifying channel, subfamily J, member 8)
- Map3k1 (mitogen-activated protein kinase kinase kinase 1)
- Dsp (desmoplakin)
- Aars2 (alanyl-tRNA synthetase 2, mitochondrial)
- Rbm20 (RNA binding motif protein 20)
- Hmcn2 (hemicentin 2)
- Cxadr (coxsackie virus and adenovirus receptor)
- Lrig3 (leucine-rich repeats and immunoglobulin-like domains 3)
- Tnnt2 (troponin T2, cardiac)
- Mir208a (microRNA 208a)
- Adm (adrenomedullin)
- Srsf5 (serine and arginine-rich splicing factor 5)
- Eftud2 (elongation factor Tu GTP binding domain containing 2)
- Il17rd (interleukin 17 receptor D)
- Efna1 (ephrin A1)
- Megf8 (multiple EGF-like-domains 8)
- Agtr1a (angiotensin II receptor, type 1a)
- Agtr2 (angiotensin II receptor, type 2)
- Timp3 (tissue inhibitor of metalloproteinase 3)
- Calb1 (calbindin 1)
- Kcnn4 (potassium intermediate/small conductance calcium-activated channel, subfamily N, member 4)
- Xirp2 (xin actin-binding repeat containing 2)
- Gata5 (GATA binding protein 5)
- Pierce1 (piercer of microtubule wall 1)
- Tbx5 (T-box 5)
- Aldob (aldolase B, fructose-bisphosphate)
- Raf1 (Raf1 proto-oncogene, serine/threonine kinase)
- Nos3 (nitric oxide synthase 3, endothelial cell)
- Prdm4 (PR domain containing 4)
- Txnip (thioredoxin interacting protein)
- Opa3 (optic atrophy 3)
- Ywhae (tyrosine 3-monooxygenase/tryptophan 5-monooxygenase activation protein, epsilon polypeptide)
- Trim54 (tripartite motif-containing 54)
- Zscan10 (zinc finger and SCAN domain containing 10)
- Ltbp4 (latent transforming growth factor beta binding protein 4)
- INS
- Akap12 (A kinase anchor protein 12)
- Thra (thyroid hormone receptor alpha)
- Xrcc5 (X-ray repair complementing 5)
- Abcg8 (ATP binding cassette subfamily G member 8)
- Mpp3 (membrane protein, palmitoylated 3 (MAGUK p55 subfamily member 3))
- Leprotl1 (leptin receptor overlapping transcript-like 1)
- Cpxm2 (carboxypeptidase X, M14 family member 2)
- THUMPD3-AS1
- Prkab1 (protein kinase, AMP-activated, beta 1 non-catalytic subunit)
- Rxfp3 (relaxin family peptide receptor 3)
- Jarid2 (jumonji and AT-rich interaction domain containing 2)
- Mybpc3 (myosin binding protein C, cardiac)
- Hand2 (heart and neural crest derivatives expressed 2)
- Mypn (myopalladin)
- Ube3c (ubiquitin protein ligase E3C)
- Il18 (interleukin 18)
- Abitram (actin binding transcription modulator)
- Myh6 (myosin, heavy polypeptide 6, cardiac muscle, alpha)
- Ttn (titin)
- Pdgfrb (platelet derived growth factor receptor, beta polypeptide)
- Cryab (crystallin, alpha B)
- Mylk3 (myosin light chain kinase 3)
- Klf3 (Kruppel-like transcription factor 3 (basic))
- Aoc1 (amine oxidase, copper-containing 1)
